Organism: Macaca mulatta
Source: Gene Ontology annotations
Aspect: biological process
Evidence codes: IBA biological aspect of ancestor; IEA electronic annotation

Genes annotated directly (3):
- SLC25A29 (solute carrier family 25 member 29): involved in, IEA
- SLC66A1 (solute carrier family 66 member 1): involved in, IEA
- SLC38A5 (solute carrier family 38 member 5): involved in, IEA; IBA

Further genes annotated to more specific terms (3):
SLC38A3, SLC15A4, SLC7A1

GO term: L-histidine transmembrane transport
The directed movement of L-histidine across a membrane.
Identifier: GO:0089709
Parent terms: is a aromatic amino acid transport; is a azole transmembrane transport; is a L-alpha-amino acid transmembrane transport
Child terms with annotated genes: L-histidine transmembrane export from vacuole (1); L-histidine import across plasma membrane (2)
